GO term: heparan sulfate proteoglycan metabolic process
Species: Mus musculus
Database: Gene Ontology annotations
Description: The chemical reactions and pathways involving heparan sulfate proteoglycans, which consist of a core protein linked to a heparan sulfate glycosaminoglycan. The heparan sulfate chain is composed of the repeating disaccharide unit beta-(1,4)-N-acetyl-D-glucosamine-alpha-(1,4)-hexuronic acid, the former being either sulfated or deacetylated on its amino group as well as sulfated on one of its hydroxyl groups, and the latter being a mixture of sulfated and nonsulfated D-glucuronic and L-iduronic acids.
Identifier: GO:0030201
Synonyms: heparan sulfate proteoglycan metabolism; heparan sulphate proteoglycan metabolic process; heparan sulphate proteoglycan metabolism
Parent terms: is a proteoglycan metabolic process
Child terms with annotated genes: heparan sulfate proteoglycan biosynthetic process (29); heparan sulfate proteoglycan catabolic process (11)
Aspect: biological process
Evidence codes: IDA direct assay; IEA electronic annotation; IMP mutant phenotype; ISO sequence orthology; TAS traceable author statement

Genes annotated directly (4):
- Sulf1 (sulfatase 1): involved in, IMP PMID:18687675; IEA; ISO
- Naglu (alpha-N-acetylglucosaminidase (Sanfilippo disease IIIB)): acts upstream of or within, IDA PMID:15649123; IMP PMID:18509511; IMP PMID:26147524
- Sulf2 (sulfatase 2): involved in, IMP PMID:18687675; IEA; ISO
- Sgsh (N-sulfoglucosamine sulfohydrolase (sulfamidase)): acts upstream of or within, TAS PMID:10818207

Further genes annotated to more specific terms (36):
B3galt6, B3gat3, Dse, Ext1, Ext2, Extl1, Extl3, Glce, Gns, Gpc1, Gusb, Hgsnat, Hpse, Hs2st1, Hs3st1, Hs3st2, Hs3st3a1, Hs3st3b1, Hs3st4, Hs3st5, Hs3st6, Hs6st1, Hs6st2, Hs6st3, Ids,
Idua, Lipc, Ndst1, Ndst2, Ndst3, Ndst4, Slc35d2, Ugdh, Vangl2, Xylt1, Xylt2
